Organism: Homo sapiens
Source: miEAA, miRWalk GO mature

microRNAs (17):
- hsa-miR-93-5p
- hsa-miR-484
- hsa-miR-25-3p
- hsa-miR-122-5p
- hsa-miR-98-5p
- hsa-miR-324-3p
- hsa-miR-15b-5p
- hsa-miR-18a-3p
- hsa-miR-504-5p
- hsa-miR-92a-3p
- hsa-miR-335-5p
- hsa-miR-1-3p
- hsa-miR-378a-3p
- hsa-miR-331-3p
- hsa-miR-320a-3p
- hsa-miR-126-3p
- hsa-miR-26b-5p

microRNA set: GO0060292 long term synaptic depression
